Gene set: CRO-AP2
Species: Homo sapiens
Database: Harmonizome dataset COSMIC Cell Line Gene CNV Profiles
Set type: cell line
Association: gene-cell line associations by copy number variation of gene across cell lines
Measurement: copy number variation by microarray

High copy number (140):
CNTN2 UTP25 LOC148696 MYBPH LEMD1-AS1 LOC148709 DSTYK G0S2 TMCC2 SLC26A9 NUAK2 CYB5R1 ADORA1 MIR205HG ELK4 CAMK1G RUMY1 CDK18 LEMD1 CD34 TMEM81 LOC284578 MIR205 TRAF3IP3 PM20D1
PLXNA2 KCNH1 RABIF RBBP5 CHI3L1 SLC41A1 NUCKS1 KLHDC8A TMEM183A SYT14 MIR4260 HSD11B1 SLC60A1 MIR135B ADIPOR1 PPFIA4 LOC284581 C1orf74 IRF6 SERTAD4 HHAT SERTAD4-AS1 SLC45A3 LAMB3 MYOG
KLHL12 RASSF5 AVPR1B FCMR LPGAT1 KDM5B CR2 CR1 RCOR3 EIF2D CD46 CTSE IKBKE YOD1 C1orf116 SRGAP2 SLC30A1 UBE2T FCAMR PIGR C4BPA RHEX SRGAP2C BTG2 CD55
CR1L IL10 IL19 MIR29C MAPKAPK2 CHIT1 IL24 IL20 NEK2 DYRK3 INTS7 C4BPB SYT2 PFKFB2 PPP1R12B PIK3C2B DTL LRRN2 PTPRVP PPP1R15B LINC00628 KISS1 PLEKHA6 MDM4 FMOD
LGR6 REN ETNK2 GOLT1A NFASC OPTC ATP2B4 SNORA77 LINC00260 SNRPE SOX13 ZC3H11A LINC00303 PRELP LAX1 ZBED6 PCED1B-AS1 MIR4698 RPAP3 TRAF5 LINC00467 RD3 PUS7L RNY5 IRAK4
PLEKHA8P1 TWF1 PCED1B AMIGO2 ANO6 LINC00938 SLC38A2 DBX2 ARID2 SCAF11 RACGAP1P1 SLC38A1 SLC38A4 TMEM117 NELL2

Low copy number (9):
- IGHE (immunoglobulin heavy constant epsilon)
- FAM30A (family with sequence similarity 30 member A)
- IGHD (immunoglobulin heavy constant delta)
- LINC00221 (long independently transcribed non-coding RNA 221)
- LINC00226 (long independently transcribed non-coding RNA 226)
- OR52N5 (olfactory receptor family 52 subfamily N member 5)
- IGHG1 (immunoglobulin heavy constant gamma 1 (G1m marker))
- ADAM6 (ADAM metallopeptidase domain 6 (pseudogene))
- OR52N1 (olfactory receptor family 52 subfamily N member 1)
